Organism: Caenorhabditis elegans
Source: Alliance of Genome Resources disease annotations
Evidence codes: IEA electronic annotation

Associated genes (1):
- exc-4 (Chloride intracellular channel exc-4): implicated via orthology, IEA based on CLIC5 (Hsa)

Disease: autosomal recessive nonsyndromic deafness 103
An autosomal recessive nonsyndromic deafness that has material basis in mutation in the CLIC5 gene on chromosome 6p21.
Identifier: DOID:0110464
Synonyms: autosomal recessive deafness 103; AUTOSOMAL RECESSIVE NONSYNDROMIC HEARING LOSS 103; DEAFNESS, AUTOSOMAL RECESSIVE 103; DFNB103
Parent terms: is a autosomal recessive nonsyndromic deafness
